Organism: Rattus norvegicus
Source: miEAA, miRWalk Organs mature

microRNAs (8):
rno-miR-134-5p, rno-miR-92a-3p, rno-miR-133b-3p, rno-miR-132-3p, rno-miR-181a-5p, rno-miR-21-5p, rno-miR-338-3p, rno-miR-1-3p

microRNA set: Neurons
